Compound: AT 877
Species: Homo sapiens
Database: DSigDB
Evidence: PubChem bioassay activity

Targets (4):
- STK33 (serine/threonine kinase 33): AC50_uM 5.98 uM; AC50_uM 9.44 uM; AC50_uM 12.6 uM
- CYP3A4 (cytochrome P450 family 3 subfamily A member 4): Potency 12.5893 uM
- PRKACA (protein kinase cAMP-activated catalytic subunit alpha): AC50_uM 0.837 uM; AC50_uM 1.558 uM
- CYP2D6 (cytochrome P450 family 2 subfamily D member 6 (gene/pseudogene)): Potency 0.1995 uM
